# HAVCR1

Organism: Homo sapiens
Source: miEAA, miRTarBase mature

microRNAs (49):
- hsa-miR-6851-5p
- hsa-miR-7106-5p
- hsa-miR-490-3p
- hsa-miR-6893-5p
- hsa-miR-944
- hsa-miR-4484
- hsa-miR-7851-3p
- hsa-miR-1910-3p
- hsa-miR-6807-5p
- hsa-miR-1225-3p
- hsa-miR-302f
- hsa-miR-1233-3p
- hsa-miR-6516-5p
- hsa-miR-6799-5p
- hsa-miR-6134
- hsa-miR-3689d
- hsa-miR-4768-3p
- hsa-miR-1827
- hsa-miR-940
- hsa-miR-4740-3p
- hsa-miR-4257
- hsa-miR-377-5p
- hsa-miR-4728-5p
- hsa-miR-4649-3p
- hsa-miR-6125
- hsa-miR-6785-5p
- hsa-miR-4668-5p
- hsa-miR-550b-2-5p
- hsa-miR-6808-5p
- hsa-miR-4722-5p
- hsa-miR-148b-3p
- hsa-miR-6499-3p
- hsa-miR-6880-5p
- hsa-miR-1227-3p
- hsa-miR-6511a-5p
- hsa-miR-6765-5p
- hsa-miR-149-3p
- hsa-miR-6746-5p
- hsa-miR-3197
- hsa-miR-455-3p
- hsa-miR-7847-3p
- hsa-miR-219b-3p
- hsa-miR-335-5p
- hsa-miR-3192-5p
- hsa-miR-4699-3p
- hsa-miR-6883-5p
- hsa-miR-6086
- hsa-miR-6878-5p
- hsa-miR-2467-3p
